Curated Gene Ontology annotations of one organism
Evidence codes: EXP inferred from experiment; IDA direct assay; IMP mutant phenotype; IPI physical interaction; TAS traceable author statement

adhesion of symbiont to host cell surface via host membrane cholesterol (biological process, GO:0141026)
- netB (Leukocidin/Hemolysin toxin domain-containing protein): involved in, EXP PMID:23239883

carbohydrate metabolic process (biological process, GO:0005975)
- eabC (Blood-group-substance endo-1,4-beta-galactosidase): involved in, IDA PMID:15618227

heme catabolic process (biological process, GO:0042167)
- Q8VNV4 (Beta-glucuronidase): involved in, TAS

hemolysis in another organism (biological process, GO:0044179)
- netB: involved in, IMP PMID:23386432

regulation of DNA-templated transcription (biological process, GO:0006355)
- virR (Stage 0 sporulation protein A homolog): involved in, IMP PMID:18790863

symbiont-mediated perturbation of host actin cytoskeleton via inhibition of actin polymerization (biological process, GO:0141034)
- iap (ADP ribosyltransferase domain-containing protein): involved in, EXP PMID:30297616

symbiont-mediated pore formation in host plasma membrane (biological process, GO:0044658)
- etxB (Epsilon-toxin type B): involved in, EXP PMID:15517462

extracellular region (cellular component, GO:0005576)
- Q8VNV4: located in, TAS

membrane (cellular component, GO:0016020)
- tcpC (ORF13-like protein): part of, IDA PMID:22150951

blood-group-substance endo-1,4-beta-galactosidase activity (molecular function, GO:0033929)
- eabC: enables, IDA PMID:15618227

hydrolase activity, hydrolyzing O-glycosyl compounds (molecular function, GO:0004553)
- Q8VNV4: enables, TAS

identical protein binding (molecular function, GO:0042802)
- tcpH (TcpH): enables, IPI with UniProtKB:Q1PLH3 PMID:18487333
- tcpA (FtsK domain-containing protein): enables, IPI with UniProtKB:Q1PLI0 PMID:19251842
- tcpC: enables, IPI with UniProtKB:Q1PLH8 PMID:19251842
- tcpG (NlpC/P60 domain-containing protein): enables, IPI with UniProtKB:Q1PLH4 PMID:19251842

protein binding (molecular function, GO:0005515)
- tcpH: enables, IPI with UniProtKB:Q1PLH8 PMID:18487333; enables, IPI with UniProtKB:Q1PLI0 PMID:19251842
- tcpA: enables, IPI with UniProtKB:Q1PLH3 PMID:19251842
- tcpC: enables, IPI with UniProtKB:Q1PLH3 PMID:18487333
- cpe (Heat-labile enterotoxin B chain): enables, IPI with UniProtKB:O14493 PMID:27647526; enables, IPI with UniProtKB:Q9Z0G9 PMID:25678664; enables, IPI with UniProtKB:Q9ET38 PMID:25678664

Organism: Clostridium perfringens
